# NLRP1 inflammasome complex

Organism: Sus scrofa
Source: Gene Ontology annotations
Aspect: cellular component
Evidence codes: IBA biological aspect of ancestor; ISS sequence or structural similarity

An inflammasome complex that consists of two components, NLRP1 (NALP1) and caspase-1 or caspase-5. The exact mechanisms of NLRP1 activation remain obscure, but potassium ion efflux appears to be essential.

Genes annotated directly (3):
- CASP1 (caspase 1): part of, ISS
- F1SV36: part of, IBA
- F1SV37: part of, IBA

Identifier: GO:0072558
Synonyms: NALP1 inflammasome complex
Parent terms: is a canonical inflammasome complex
